GO term: post-transcriptional tethering of RNA polymerase II gene DNA at nuclear periphery
Species: Schizosaccharomyces pombe
Database: Gene Ontology annotations
Description: The chromosome organization process in which the DNA sequence containing a gene transcribed by RNA polymerase II is maintained in a specific location at the nuclear periphery even after transcription has been repressed.
Identifier: GO:0000973
Synonyms: posttranscriptional tethering of RNA polymerase II gene DNA at nuclear periphery
Parent terms: is a transcription-dependent tethering of RNA polymerase II gene DNA at nuclear periphery
Aspect: biological process
Evidence codes: IBA biological aspect of ancestor

Genes annotated directly: involved in, IBA (4):
nup107 nup120 nup189 pci2
